# Peptidase S8, subtilisin, Ser-active site

Organism: Homo sapiens
Source: Harmonizome dataset InterPro Predicted Protein Domain Annotations
Set type: protein domain
Association: protein-protein domain associations by sequence similarity to domain signatures
Measurement: association by computational motif search

Genes (9):
MBTPS1, PCSK4, PCSK5, TPP2, FURIN, PCSK7, PCSK2, PCSK1, PCSK6

Link: https://www.ebi.ac.uk/interpro/entry/IPR023828
